Phenotype: hypodermis
Species: Danio rerio
Database: ZFIN single-gene phenotypes, by affected structure or process
Description: A layer separating the inner face of the dermis from the subjacent muscle cells. It is covered on both sides by a basement membrane.  It contains pigment cells.
Identifier: ZFA:0001136
Synonyms: subcutis
Parent terms: is a portion of tissue; part of integument
Aspect: zebrafish anatomy

Genes whose perturbation gives this phenotype (4):
- bnc2 (basonuclin zinc finger protein 2): (melanocyte decreased amount) bnc2<utr16e1/utr16e1> ZDB-PUB-091215-35; (xanthophore decreased amount) bnc2<utr16e1/utr16e1> ZDB-PUB-091215-35; (iridophore decreased amount) bnc2<utr16e1/utr16e1> ZDB-PUB-091215-35
- ltk (leukocyte receptor tyrosine kinase): (iridophore decreased amount) ltk<j9s1/j9s1> ZDB-PUB-091215-35
- jam3b (junctional adhesion molecule 3b): (has fewer parts of type melanocyte) jam3b<utr8e1/utr8e1> (AB) ZDB-PUB-210504-1; (melanocyte irregularly shaped) jam3b<vp8re2/vp8re2> (WIK) ZDB-PUB-210504-1; (has fewer parts of type melanocyte) jam3b<vp8re2/vp8re2> (WIK) ZDB-PUB-210504-1; 1 more
- csf1ra (colony stimulating factor 1 receptor, a): (xanthophore absent) csf1ra<j4blue/j4blue> ZDB-PUB-091215-35; (melanocyte decreased amount) csf1ra<j4blue/j4blue> ZDB-PUB-091215-35
